Organism: Homo sapiens
Source: Enrichr library Pfam Domains 2019
Set type: genes whose proteins contain a domain or belong to a family
Resource: https://pfam.xfam.org/

Genes (9):
- SPACA5 (sperm acrosome associated 5)
- LYZL4 (lysozyme like 4)
- LYZL1 (lysozyme like 1)
- LYZ (lysozyme)
- SPACA3 (sperm acrosome associated 3)
- LYZL2 (lysozyme like 2)
- LYZL6 (lysozyme like 6)
- LALBA (lactalbumin alpha)
- SPACA5B (sperm acrosome associated 5B)

Gene set: Lys
